Organism: Sus scrofa
Source: Gene Ontology annotations
Aspect: molecular function
Evidence codes: IEA electronic annotation

Genes annotated directly (2):
- PPARGC1B (PPARG coactivator 1 beta): enables, IEA
- ZNF653 (zinc finger protein 653): enables, IEA

GO term: AF-2 domain binding
Binding to an AF-2 protein domain, a highly conserved ligand-dependent transactivation domain which is essential for receptor-mediated transcriptional activation.
Identifier: GO:0050682
Parent terms: is a protein domain specific binding
